Organism: Mus musculus
Source: miEAA, miRTarBase mature

microRNAs (1):
mmu-miR-124-3p

microRNA set: 0610007P14Rik
